Influenza A virus (A/California/04/2009(H1N1)): curated Gene Ontology annotations
Source: UniProt-GOA
Evidence codes: EXP inferred from experiment; IPI physical interaction

host cell cytoplasm (cellular component, GO:0030430)
- PA (Protein PA-X): located in, EXP PMID:27226377

host cell nucleus (cellular component, GO:0042025)
- PA: located in, EXP PMID:27226377

identical protein binding (molecular function, GO:0042802)
- NA (Neuraminidase): enables, IPI with UniProtKB:C3W5S3 PMID:20852645
